Disease: autosomal dominant limb-girdle muscular dystrophy type 2
Species: Danio rerio
Database: Alliance of Genome Resources disease annotations
Description: An autosomal dominant limb-girdle muscular dystrophy that has material basis in heterozygous mutation in the TNPO3 gene on chromosome 7q32.
Identifier: DOID:0110304
Synonyms: autosomal dominant limb-girdle muscular dystrophy type 1F; LGMD1F; muscular dystrophy limb-girdle type 1F
Parent terms: is a autosomal dominant limb-girdle muscular dystrophy
Evidence codes: IEA electronic annotation

Associated genes (1):
- tnpo3 (transportin 3): implicated via orthology, IEA based on TNPO3 (Hsa), Tnpo-SR (Dme)
